Photoreceptors, Retina
Mus musculus, singleCellBase

Papers: Single-cell transcriptional logic of cell-fate specification and axon guidance in early born retinal neurons
Tissue: Retina

Markers, PMID 31399471 (1):
- Crx (cone-rod homeobox)
